# ZNF732 (zinc finger protein 732)

Organism: Homo sapiens
Source: ChEA3 tissue library, liver
Content: genes co-expressed with the factor in samples of this tissue

Co-expressed genes (300):
ALX1, FAT3, PCDH7, SNX6P1, ZNF93, TET1, GDF6, RP11-93M12.1, PRTG, UNC5C, RP11-147K6.2, FREM2, RPS15AP9, RP6-29D12.3, RP11-126D17.1, RP11-214N15.5, EEF1A1P15, RP11-538P18.1, RPS4XP17, RPL36AP6, RPL7P5, RPS23P7, RP11-272G22.2, SEPTIN7P8, SLIT2,
RP11-313E4.1, PABPC4L, EBF2, SCAND3P1, RPSAP28, SAR1AP1, RPSAP66, AC099535.4, FTH1P5, RP11-5A11.2, CTD-2272D18.2, CDRT15P5, RPL31P54, MCFD2P1, RP11-505K9.3, ZNF286A, ZNF124, AC018867.1, RP11-369G6.2, TXNP6, RP1-138B7.6, COX5BP1, RP11-560G2.2, EEF1A1P17, OR10V3P,
THAP12P2, EPHA4, RPL30P14, PGAM1P9, PAICSP6, RPL5P35, NACA2, AC068137.13, AC009413.2, MTND2P13, RP11-288G3.3, RP11-344H11.5, EEF1A1P16, RP11-697N18.1, RPS4XP21, SLC22A14, RP11-116B19.2, EEF1A1P12, ZNF730, RPL7AP14, MTCYBP32, AC092013.1, RP11-229A12.2, CTB-85P21.1, RPS18P6,
RP11-204K16.1, KRT8P4, CLEC19A, RP11-460N11.2, RPL4P3, TRIM6-TRIM34, AC006445.6, AC092573.2, EEF1A1P10, RP11-613H2.2, RP11-343B5.1, FAHD2P1, PAICSP2, RPL21P129, SYNPR, AC131263.1, RP11-416L21.2, LRP2, EEF1A1P7, RP11-615I2.3, CASP1P2, AC003682.17, RP11-3L10.2, CCDC169-SOHLH2, USP9YP21,
RPS8P6, ELAVL2, FAR2, WNT2B, RPL4P4, RP11-144L1.8, ZNF737, SNRPCP4, TSPYL3, DPPA3, RP11-353H3.1, SLCO6A1, ZNF521, MYL6P2, MIB1, VDAC1P3, ZNF711, ANKRD50, APAF1, TLL1, TNFSF9, IGKV1OR9-2, RP11-305L7.5, RANBP17, INPP5F,
FBXL2, CBX5, ZNF518B, RPS3AP22, TLN2, PGAM1P2, RPSAP31, AF131215.1, ZNF714, DYNC2H1, GPR161, RP11-345K20.2, RPL34P33, ENTPD4, IMPG2, MIA, CTD-2538A21.1, GDPD2, RP11-388B24.4, EPB41L3, AC079305.5, FOCAD, SERPINB13, AL513122.1, RPL10P1,
LAMC1, COP1P1, SIX6, COLEC12, SHC1P1, RBM20, TPM1, SOX11, POU1F1, DDHD2, MTRNR2L13, RP11-361A23.3, YEATS2, APOBEC1, LIN28A, AFF2, NPM1P43, AC108039.1, PTP4A1P2, HACE1, RIOK3P1, KDM5B, ZDBF2, RP11-313J2.1, SLC39A10,
MEIS2, STK32B, MTF2, PLEKHA8, RP11-52I18.1, RPS19P1, ELAPOR2, MEMO1P1, SLK, PTPN13, ZFP28, SUCLA2P3, RP11-688H10.1, GAPDHP25, RAD23BP2, AC022182.2, RP11-690I21.1, LNPEP, CEP85L, LRP1B, RP11-87O11.1, MYO9A, LYPD6, GNAI3, MEX3C,
PAM, RARB, SP3, TLE4, RNF6P1, AP000619.6, DIAPH3, NEDD1, BTF3P7, TBCAP2, HTR1F, ABHD17C, PHEX, NOP56P2, TRPC4, TRPC1, RP11-307I14.2, CRISPLD1, PLEKHG4B, H2BP1, CCT4P1, PYGM, AKAP5, CIMAP3, MGA,
OR4F13P, WWP1P1, ZNF736P9Y, RBMS3, AC073410.1, RP11-359E7.3, AP005901.1, SFRP2, R3HDM2P1, ZNF625, NSD1, HNRNPH1P2, NRIP1, NIN, MEST, GCNT1, RP11-44N17.2, PCDH9, ANXA2P2, ZNF354C, H1-1, ERO1A, P4HA1, TOP2B, CAMK2D,
ZNF43, NIPSNAP2, ZNF772, PFN2, NLGN1, ZNF292, CSTF3, RPL17P20, ZNF280C, SPRR2F, USP46, RP11-57K17.1, RP11-3L10.3, AC159540.14, SCAF8, FHIP1A, MTRNR2L10, MTRNR2L11, RFX3, ZMYM1, RP3-476K8.4, ZMYM4, TMSB15B, KIF5B, SEMA3D,
TGFB2, BNIP3P24, POGLUT3, DCLK3, TASOR, B4GALT6, BBS7, ZNF98, ACVR2B, RP11-576C12.1, GS1-590J6.2, ZNF678, C4orf46, NAALAD2, AHNAK, ARPP19, TNPO1, ZNF660, RPL17P25, ZNF28, RPSAP11, ARHGAP19-SLIT1, STMN4, BBX, ZNF430
